ubiquitin recycling
Rattus norvegicus, Gene Ontology annotations

Any process involved in the maintenance of an internal steady state of ubiquitin monomers and free ubiquitin chains at the level of the cell by recycling ubiquitin from proteasome-bound ubiquitinated intermediates.

Identifier: GO:0010992
Parent terms: is a cellular homeostasis
Child terms with annotated genes: free ubiquitin chain polymerization (8)
Aspect: biological process
Evidence codes: IEA electronic annotation; ISO sequence orthology

Genes annotated directly (3):
- Elp6 (elongator acetyltransferase complex subunit 6): acts upstream of or within, ISO
- Ide (insulin degrading enzyme): involved in, IEA; ISO
- Vps54 (VPS54 subunit of GARP complex): involved in, ISO

Further genes annotated to more specific terms (8):
- Prkn (parkin RBR E3 ubiquitin protein ligase)
- Rhot1 (ras homolog family member T1)
- Rnf135 (ring finger protein 135)
- Trim32 (tripartite motif-containing 32)
- Trim6 (tripartite motif containing 6)
- Ube2c (ubiquitin-conjugating enzyme E2C)
- Ube2k (ubiquitin-conjugating enzyme E2K)
- Ube2s (ubiquitin-conjugating enzyme E2S)
